Organism: Danio rerio
Source: FishEnrichr library Phenotype GeneRIF Predicted zscore
Set type: genes predicted for the term from their co-expression with genes already linked to it

Genes (95):
ackr3b, adgrg6, ajuba, and1, and2, angptl2b, anxa3a, arf1, atp1a1a.2, bhlha9, bmp2a, boc, cdon, cemip2, cfl1l, cnn2, col12a1b, col18a1a, col1a1a, col1a1b, col4a5, col4a6, creb3l2, cyp26b1, dld,
dlx3b, dlx5a, egfl6, ephb4b, fbln1, fbn3, fgfr2, fgfrl1b, foxi3a, fras1, frem1b, frem2a, frem3, fzd2, fzd7a, gcm2, gli1, gli2b, gpc4, grhl1, hes1, hmcn2, hoxc9a, hoxd4a, igf2bp1,
isl2a, itga8, itgav, jupa, kitlga, kremen1, lamb1a, lum, mdka, meox1, met, mmp11a, mmp11b, mmp14a, mmp14b, mmp2, myh9a, net1, nog1, notch3, pard6gb, pax9, pcdh18b, pdgfra, pkd2,
plod1a, prdm5, ptch2, rhbg, serpinh1b, smad1, smo, sox21a, sp9, sparc, sulf1, tfap2c, thbs4b, tp63, twist3, vap, vwa2, wls, wnt5b, yap1

Set: fin bud
